# spondylometaepiphyseal dysplasia, short limb-hand type

Organism: Homo sapiens
Source: Alliance of Genome Resources disease annotations
Evidence codes: IAGP association of genotype and phenotype

A spondyloepimetaphyseal dysplasia characterized by short stature, short limbs and hands, and typical radiological features which include platyspondyly, metaphyseal, and epiphyseal involvement, short tubular bones of the limbs, and abnormal calcification of cartilage that has material basis in homozygous or compound heterozygous mutation in the DDR2 gene on chromosome 1q23.3.

Associated genes (1):
- DDR2 (discoidin domain receptor tyrosine kinase 2): implicated, IAGP

Identifier: DOID:0112196
Synonyms: SMED, Short Limb-Abnormal Calcification Type; SMED, short limb-hand type; SMED-SL; SMED-SL/AC; SMED type 2; SMED Type II
Parent terms: is a autosomal recessive disease; is a spondyloepimetaphyseal dysplasia; is a Dwarfism
